Organism: Homo sapiens
Source: Enrichr library Enrichr Users Contributed Lists 2020
Set type: gene lists contributed by users
Resource: https://maayanlab.cloud/Enrichr

Genes (12):
ETS1, MBD2, TFAP4, HNRNPA2B1, GATAD2A, POU5F1B, POU5F1, ESR1, ESRRB, GATAD2B, MBD3, JUN

Gene set: wodecuo
